submandibular gland primordium (part 1 of 2)
Mus musculus, Alliance of Genome Resources curated wild-type expression

Identifier: EMAPA:17755
Parent terms: is a salivary gland primordium
Child terms with annotated genes: submandibular gland primordium epithelium (80); submandibular gland primordium mesenchyme (47)
Aspect: anatomical structure

Genes expressed here (1077):
- Galnt6: (TS21, RT-PCR) PMID:31882545
- Shtn1: (TS23, RNA in situ) PMID:21267068
- Wdr43: (TS23, RNA in situ) PMID:21267068
- Paral1: (TS23, RNA in situ) PMID:21267068
- Cdhr1: (TS23, RNA in situ) PMID:21267068
- Lpar2: (TS23, RNA in situ) PMID:21267068
- Nr2f2: (TS23, RNA in situ) PMID:7626501; (TS23, RNA in situ) PMID:21267068; 1 more
- Slc38a2: (TS23, RNA in situ) PMID:21267068
- Pdgfa: (TS23, RNA in situ) PMID:21267068; (TS21, RT-PCR) PMID:18559345; 1 more
- Lama1: (TS21, immunohistochemistry) PMID:17601529; (TS21, RT-PCR) PMID:17601529; 2 more
- Immt: (TS23, RNA in situ) PMID:21267068
- Srfbp1: (TS23, RNA in situ) PMID:21267068
- Clca2: (TS23, RNA in situ) PMID:21267068
- Timm50: (TS23, RNA in situ) PMID:21267068
- Taok1: (TS23, RNA in situ) PMID:21267068
- Lox: (TS21, RT-PCR) PMID:9382709; (TS22, RT-PCR) PMID:9382709
- Ndfip2: (TS23, RNA in situ) PMID:21267068
- Gsta4: (TS23, RNA in situ) PMID:21267068
- Commd3: (TS23, RNA in situ) PMID:21267068
- Fubp3: (TS23, RNA in situ) PMID:21267068
- Rmp64: (TS23, RNA in situ) PMID:21267068
- Aktip: (TS23, RNA in situ) PMID:21267068
- Galnt3: (TS21, RT-PCR) PMID:31882545
- Uqcrc1 (ubiquinol-cytochrome c reductase core protein 1): (TS23, RNA in situ) PMID:21267068
- Cstf3: (TS23, RNA in situ) PMID:21267068
- Clmn (calmin): (TS23, RNA in situ) PMID:21267068
- Cetn3: (TS23, RNA in situ) PMID:21267068
- Cep170b: (TS23, RNA in situ) PMID:21267068
- Slc25a39: (TS23, RNA in situ) PMID:21267068
- Capza2: (TS23, RNA in situ) PMID:21267068
- Haus1: (TS23, RNA in situ) PMID:21267068
- Barx2: (TS21, RNA in situ) PMID:15800003; (TS23, RNA in situ) PMID:21267068
- Cygb: (TS23, RNA in situ) PMID:21267068
- Trim11: (TS23, RNA in situ) PMID:21267068
- Gmnn: (TS23, RNA in situ) PMID:21267068
- Arhgap11a: (TS23, RNA in situ) PMID:21267068
- Glce: (TS21, RT-PCR) PMID:39217171
- Pcx (pyruvate carboxylase): (TS23, RNA in situ) PMID:21267068
- Tgfb1: (TS21, RNA in situ) PMID:2401212; (TS21, RT-PCR) PMID:39217171
- Alcam: (TS23, RNA in situ) PMID:21267068
- Cep68: (TS23, RNA in situ) PMID:21267068
- Mrpl28: (TS23, RNA in situ) PMID:21267068
- Mak16: (TS23, RNA in situ) PMID:21267068
- Lama3: (TS22, RT-PCR) PMID:17601529; (TS21, RT-PCR) PMID:39217171; 3 more
- Polr2k: (TS23, RNA in situ) PMID:21267068
- Ca13: (TS23, RNA in situ) PMID:21267068
- Dppa4: (TS23, RNA in situ) PMID:21267068
- Tfip11: (TS23, RNA in situ) PMID:21267068
- Mrpl20: (TS23, RNA in situ) PMID:21267068
- Nfrkb: (TS23, RNA in situ) PMID:21267068
- Erbb3: (TS23, RT-PCR) PMID:15254894; (TS21, RT-PCR) PMID:39217171; 2 more
- Bdp1: (TS23, RNA in situ) PMID:21267068
- Sec11c: (TS23, RNA in situ) PMID:21267068
- Mrps18c: (TS23, RNA in situ) PMID:21267068
- Cdh1: (TS22, western) PMID:27369076; (TS21, western) PMID:27369076; 3 more
- Smad3: (TS23, RNA in situ) PMID:21267068; (TS22, RNA in situ) PMID:11231077
- Nr1h2: (TS23, RNA in situ) PMID:21267068
- Lamc1: (TS21, RT-PCR) PMID:17601529; (TS21, RT-PCR) PMID:9382709; 5 more
- Met (met proto-oncogene, receptor tyrosine kinase): (TS23, RT-PCR) PMID:14517989; (TS21, RT-PCR) PMID:14517989; 1 more
- Rhoa (ras homolog family member A): (TS23, western) PMID:12112462; (TS22, immunohistochemistry) PMID:12112462
- Ikbke (inhibitor of kappaB kinase epsilon): (TS23, RNA in situ) PMID:21267068
- Gemin8: (TS23, RNA in situ) PMID:21267068
- Knop1 (lysine rich nucleolar protein 1): (TS23, RNA in situ) PMID:21267068
- Hnrnpul2: (TS23, RNA in situ) PMID:21267068
- Krt23: (TS23, RNA in situ) PMID:21267068
- Actl6a: (TS23, RNA in situ) PMID:21267068
- Cdc20: (TS23, RNA in situ) PMID:21267068
- Mir291b: (TS23, RNA in situ) PMID:21267068
- Homer2: (TS22, RNA in situ) PMID:32070057; (TS22, immunohistochemistry) PMID:32070057
- Tnk2: (TS23, RNA in situ) PMID:21267068
- Bub1b: (TS23, RNA in situ) PMID:21267068
- Abhd11: (TS23, RNA in situ) PMID:21267068
- Thap4: (TS23, RNA in situ) PMID:21267068
- Grk3: (TS23, RNA in situ) PMID:21267068
- Tlx1: (TS23, RNA in situ) PMID:7908826; (TS23, RNA in situ) PMID:21267068; 1 more
- Utp25: (TS23, RNA in situ) PMID:21267068
- Fgf10: (TS21, RT-PCR) PMID:17959718; (TS23, RT-PCR) PMID:39217171; 3 more
- Mir92-1: (TS21, RT-PCR) PMID:21660949; (TS23, RT-PCR) PMID:21660949
- Lipg: (TS23, RNA in situ) PMID:21267068
- Amer1: (TS23, RNA in situ) PMID:20503382
- Scarb1: (TS23, RNA in situ) PMID:21267068
- Rhov: (TS23, RNA in situ) PMID:21267068
- Idh3a: (TS23, RNA in situ) PMID:21267068
- Pdgfra: (TS21, RT-PCR) PMID:18559345; (TS22, RT-PCR) PMID:18559345
- Aimp2: (TS23, RNA in situ) PMID:21267068
- Mylk: (TS21, RT-PCR) PMID:39217171; (TS23, RT-PCR) PMID:39217171
- Pgk1: (TS23, RNA in situ) PMID:21267068
- Col18a1: (TS23, RT-PCR) PMID:39217171; (TS21, RT-PCR) PMID:39217171
- Kyat1: (TS23, RNA in situ) PMID:21267068
- Lamb3: (TS23, RT-PCR) PMID:17601529; (TS23, RT-PCR) PMID:39217171; 3 more
- Ccdc47: (TS23, RNA in situ) PMID:21267068
- Rps6: (TS22, immunohistochemistry) PMID:23789091
- Amd2: (TS23, RNA in situ) PMID:21267068
- 2900026A02Rik: (TS23, RNA in situ) PMID:21267068
- Osbpl6: (TS23, RNA in situ) PMID:21267068
- Snrpn: (TS23, RNA in situ) PMID:21267068
- Trim2: (TS23, RNA in situ) PMID:21267068
- St14: (TS23, RNA in situ) PMID:21267068
- Bmi1 (Bmi1 proto-oncogene, polycomb ring finger): (TS23, RNA in situ) PMID:21267068
- Ext1: (TS23, RNA in situ) PMID:21267068
- Psmc4 (proteasome (prosome, macropain) 26S subunit, ATPase, 4): (TS23, RNA in situ) PMID:21267068
- Ndufv1: (TS23, RNA in situ) PMID:21267068
- 9130401M01Rik: (TS23, RNA in situ) PMID:21267068
- Prpf38a: (TS23, RNA in situ) PMID:21267068
- Vav3: (TS23, RNA in situ) PMID:21267068
- Gnl3: (TS23, RNA in situ) PMID:21267068
- Sgsm3: (TS23, RNA in situ) PMID:21267068
- B4galt6: (TS23, RNA in situ) PMID:21267068
- Slc66a2: (TS23, RNA in situ) PMID:21267068
- F8a: (TS23, RNA in situ) PMID:21267068
- Slc7a1: (TS23, RNA in situ) PMID:21267068
- Foxf1 (forkhead box F1): (TS23, RNA in situ) PMID:21267068
- Col15a1 (collagen, type XV, alpha 1): (TS23, RNA in situ) PMID:21267068
- Kif2c: (TS23, RNA in situ) PMID:21267068
- Psmd12: (TS23, RNA in situ) PMID:21267068
- Apex1: (TS23, RNA in situ) PMID:21267068
- Lamb1: (TS21, immunohistochemistry) PMID:17601529; (TS23, RT-PCR) PMID:39217171; 5 more
- Ruvbl2: (TS23, RNA in situ) PMID:21267068
- Tfap2b: (TS23, RNA in situ) PMID:21267068
- Prkcb: (TS21, western) PMID:12761849; (TS22, western) PMID:12761849; 1 more
- S1pr3: (TS22, RNA in situ) PMID:11443127
- Ctse: (TS23, RNA in situ) PMID:21267068
- Luzp1: (TS23, RNA in situ) PMID:21267068
- Galnt14: (TS21, RT-PCR) PMID:31882545
- Hmox2: (TS23, RNA in situ) PMID:21267068
- Mki67: (TS23, RT-PCR) PMID:39217171; (TS23, immunohistochemistry) PMID:41518429; 1 more
- Fam181b: (TS22, RNA in situ) PMID:26407640
- Sorbs2: (TS23, RNA in situ) PMID:21267068
- Ldlr: (TS23, RNA in situ) PMID:21267068
- Brinp1: (TS23, RNA in situ) PMID:21267068
- Fzd9: (TS23, RNA in situ) PMID:21267068
- Zfp664: (TS23, RNA in situ) PMID:21267068
- Trak1: (TS23, RNA in situ) PMID:21267068
- Chrm1: (TS20, RT-PCR) PMID:35427599; (TS21, RT-PCR) PMID:35427599
- Gtf3a: (TS23, RNA in situ) PMID:21267068
- Slc44a1: (TS23, RNA in situ) PMID:21267068
- Krt19: (TS22, immunohistochemistry) PMID:41732276; (TS23, RT-PCR) PMID:39217171; 2 more
- Pard6g: (TS23, RNA in situ) PMID:21267068
- Acvr1b: (TS23, RNA in situ) PMID:21267068
- Hspg2 (perlecan (heparan sulfate proteoglycan 2)): (TS21, RT-PCR) PMID:39217171; (TS21, RT-PCR) PMID:17959718; 2 more
- Krt16: (TS23, RNA in situ) PMID:21267068
- Fat1: (TS23, RNA in situ) PMID:21267068
- Lama5 (laminin, alpha 5): (TS21, immunohistochemistry) PMID:17601529; (TS23, RNA in situ) PMID:21267068; 5 more
- Homer1: (TS22, immunohistochemistry) PMID:32070057; (TS22, RNA in situ) PMID:32070057
- Proser2: (TS23, RNA in situ) PMID:21267068
- Hook2: (TS23, RNA in situ) PMID:21267068
- Abhd2: (TS23, RNA in situ) PMID:21267068
- Jag2: (TS23, RNA in situ) PMID:21267068
- Zbtb34: (TS23, RNA in situ) PMID:21267068
- Zfp750: (TS23, RNA in situ) PMID:21267068
- Fgd1: (TS23, RNA in situ) PMID:21267068
- Ezr: (TS23, RNA in situ) PMID:21267068
- Flrt3: (TS23, RNA in situ) PMID:21267068
- Tinf2: (TS23, RNA in situ) PMID:21267068
- Sack1f: (TS23, RNA in situ) PMID:21267068
- Brca1: (TS23, RNA in situ) PMID:21267068
- Ntrk3: (TS23, RNA in situ) PMID:8223273
- Rars2: (TS23, RNA in situ) PMID:21267068
- Vgll4 (vestigial like family member 4): (TS23, RNA in situ) PMID:21267068
- Ndufa9: (TS23, RNA in situ) PMID:21267068
- Plekha7: (TS23, RNA in situ) PMID:21267068
- Phox2b: (TS22, knock-in reporter) PMID:18351668
- Thoc7: (TS23, RNA in situ) PMID:21267068
- Coxfa4: (TS23, RNA in situ) PMID:21267068
- Sema6a: (TS23, RNA in situ) PMID:21267068
- Bri3bp: (TS23, RNA in situ) PMID:21267068
- Inava (innate immunity activator): (TS23, RNA in situ) PMID:21267068
- Foxj2 (forkhead box J2): (TS22, RNA in situ) PMID:11025217
- Atp6v1g1: (TS23, RNA in situ) PMID:21267068
- Foxo3: (TS23, RNA in situ) PMID:21267068
- Dusp14: (TS23, RNA in situ) PMID:21267068
- Lad1 (ladinin): (TS23, RNA in situ) PMID:21267068
- Trpv6: (TS23, RNA in situ) PMID:21267068
- Stk40: (TS23, RNA in situ) PMID:21267068
- Slc3a2: (TS23, RNA in situ) PMID:21267068
- Frmd6: (TS23, RNA in situ) PMID:21267068
- Fn1: (TS22, RT-PCR) PMID:9382709; (TS22, western) PMID:27369076; 3 more
- Idi1: (TS23, RNA in situ) PMID:21267068
- Erbb2: (TS23, RNA in situ) PMID:21267068; (TS21, RT-PCR) PMID:15254894; 2 more
- Extl3: (TS23, RNA in situ) PMID:21267068
- Slc30a5: (TS23, RNA in situ) PMID:21267068
- Tmem18: (TS23, RNA in situ) PMID:21267068
- Atp13a2: (TS23, RNA in situ) PMID:21267068
- Areg: (TS22, RT-PCR) PMID:11518516; (TS23, RT-PCR) PMID:11518516; 1 more
- Lamc3: (TS23, RT-PCR) PMID:17601529; (TS21, RT-PCR) PMID:17601529; 1 more
- S100a16: (TS23, RNA in situ) PMID:21267068
- Trp53: (TS23, RNA in situ) PMID:21267068
- Dnajc11 (DnaJ heat shock protein family (Hsp40) member C11): (TS23, RNA in situ) PMID:21267068
- Mrpl54 (mitochondrial ribosomal protein L54): (TS23, RNA in situ) PMID:21267068
- Pabpc6: (TS23, RNA in situ) PMID:21267068
- Sec11a: (TS23, RNA in situ) PMID:21267068
- Zim1: (TS23, RNA in situ) PMID:21267068
- Slc27a1: (TS23, RNA in situ) PMID:21267068
- Ssr4: (TS23, RNA in situ) PMID:21267068
- Rad54l: (TS23, RNA in situ) PMID:21267068
- Pawr: (TS23, RNA in situ) PMID:21267068
- Ctnnb1 (catenin beta 1): (TS22, immunohistochemistry) PMID:12112462
- Etv5: (TS23, RT-PCR) PMID:39217171; (TS21, RT-PCR) PMID:39217171; 1 more
- Ppa1: (TS23, RNA in situ) PMID:21267068
- Prkca: (TS22, western) PMID:12761849; (TS23, western) PMID:12761849; 1 more
- Bglap3: (TS23, RNA in situ) PMID:21267068
- Snurf: (TS23, RNA in situ) PMID:21267068
- Aqp3: (TS22, western) PMID:20121927; (TS22, RT-PCR) PMID:20121927; 3 more
- Cmtm8: (TS23, RNA in situ) PMID:21267068
- Lims1: (TS23, RNA in situ) PMID:21267068
- Dtx2: (TS23, RNA in situ) PMID:21267068
- Etv6 (ets variant 6): (TS23, RNA in situ) PMID:21267068
- Ifitm3: (TS23, RNA in situ) PMID:21267068
- Tnfaip8 (tumor necrosis factor, alpha-induced protein 8): (TS23, RNA in situ) PMID:21267068
- Krt18: (TS23, RNA in situ) PMID:21267068
- Aqp8: (TS21, RT-PCR) PMID:20121927; (TS23, RT-PCR) PMID:20121927; 1 more
- Kremen2: (TS23, RNA in situ) PMID:21267068
- Shh (sonic hedgehog signaling molecule): (TS23, immunohistochemistry) PMID:15063181
- Adipor2: (TS23, RNA in situ) PMID:15939384
- Plch2: (TS23, RNA in situ) PMID:21267068
- Timm23: (TS23, RNA in situ) PMID:21267068
- Eif2b1: (TS23, RNA in situ) PMID:21267068
- Myh9: (TS23, RNA in situ) PMID:21267068
- Krt80: (TS23, RNA in situ) PMID:21267068
- Galnt12 (polypeptide N-acetylgalactosaminyltransferase 12): (TS23, RNA in situ) PMID:21267068; (TS21, RT-PCR) PMID:31882545
- Tars1: (TS23, RNA in situ) PMID:21267068
- Galnt18 (polypeptide N-acetylgalactosaminyltransferase 18): (TS21, RT-PCR) PMID:31882545
- Aqp5: (TS23, immunohistochemistry) PMID:21203896; (TS23, RT-PCR) PMID:20121927; 4 more
- Pkmyt1 (protein kinase, membrane associated tyrosine/threonine 1): (TS23, RNA in situ) PMID:21267068
- Trps1: (TS23, RNA in situ) PMID:21267068
- Sod3: (TS23, RNA in situ) PMID:21156216; (TS22, RNA in situ) PMID:21156216
- Xlr3a: (TS23, RNA in situ) PMID:21267068
- Hs3st3b1: (TS21, RT-PCR) PMID:39217171
- Chrm3: (TS21, RT-PCR) PMID:35427599; (TS20, RT-PCR) PMID:35427599
- Gne (glucosamine (UDP-N-acetyl)-2-epimerase/N-acetylmannosamine kinase): (TS23, RNA in situ) PMID:21267068
- Myo5c: (TS23, RNA in situ) PMID:21267068
- Trnp1: (TS23, RNA in situ) PMID:21267068
- Dtymk: (TS23, RNA in situ) PMID:21267068
- Akr1c6: (TS23, RNA in situ) PMID:21267068
- Ilf2: (TS23, RNA in situ) PMID:21267068
- Usp25: (TS23, RNA in situ) PMID:21267068
- Taco1: (TS23, RNA in situ) PMID:21267068
- 4930555G01Rik: (TS23, RNA in situ) PMID:21267068
- Cobll1: (TS23, RNA in situ) PMID:21267068
- Vsnl1: (TS23, immunohistochemistry) PMID:22138150
- Mgat2 (mannoside acetylglucosaminyltransferase 2): (TS23, RNA in situ) PMID:21267068
- Col4a6: (TS23, RNA in situ) PMID:21267068
- Fndc1: (TS23, RNA in situ) PMID:21267068
- Foxa1: (TS21, RNA in situ) PMID:8187630; (TS23, immunohistochemistry) PMID:15567715; 1 more
- Hyal2 (hyaluronoglucosaminidase 2): (TS23, RNA in situ) PMID:21267068
- Slc20a1: (TS23, RNA in situ) PMID:21267068
- Trim62: (TS23, RNA in situ) PMID:21267068
- Fgf8: (TS23, RNA in situ) PMID:11960706
- Jup: (TS23, RNA in situ) PMID:21267068
- Galnt10: (TS21, RT-PCR) PMID:31882545
- B230354K17Rik: (TS23, RNA in situ) PMID:21267068
- Tgfb2: (TS21, RT-PCR) PMID:39217171
- Ndst3: (TS21, RT-PCR) PMID:39217171
- Psat1: (TS23, RNA in situ) PMID:21267068
- Txn1: (TS23, RNA in situ) PMID:21267068
- Gprc5a: (TS23, RNA in situ) PMID:21267068
- Trmt10c: (TS23, RNA in situ) PMID:21267068
- Atp5if1 (ATP synthase inhibitory factor subunit 1): (TS23, RNA in situ) PMID:21267068
- BC006965: (TS23, RNA in situ) PMID:21267068
- 9330169B04Rik: (TS23, RNA in situ) PMID:21267068
- Pradc1: (TS23, RNA in situ) PMID:21267068
- Gabrd: (TS23, RNA in situ) PMID:21267068
- Cdca7l: (TS23, RNA in situ) PMID:21267068
- Psmc3ip: (TS23, RNA in situ) PMID:21267068
- Orc6: (TS23, RNA in situ) PMID:21267068
- Kdf1 (keratinocyte differentiation factor 1): (TS23, RNA in situ) PMID:21267068
- Sox10 (SRY (sex determining region Y)-box 10): (TS23, RNA in situ) PMID:21267068
- S100a10: (TS23, RNA in situ) PMID:21267068
- Dsg2: (TS23, RNA in situ) PMID:21267068
- Cinp: (TS23, RNA in situ) PMID:21267068
- Fv1: (TS23, RNA in situ) PMID:21267068
- Wnt4: (TS22, RNA in situ) PMID:19598129; (TS21, RNA in situ) PMID:19598129
- Kbtbd4: (TS23, RNA in situ) PMID:21267068
- Pla2g4a: (TS23, RNA in situ) PMID:21267068
- Agpat5: (TS23, RNA in situ) PMID:21267068
- Agrn: (TS23, RT-PCR) PMID:39217171
- Fbl: (TS23, RNA in situ) PMID:21267068; (TS22, RNA in situ) PMID:35041640
- Hgf: (TS23, RT-PCR) PMID:14517989; (TS22, RT-PCR) PMID:14517989; 1 more
- Strap: (TS23, RNA in situ) PMID:21267068
- Ddhd1: (TS23, RNA in situ) PMID:21267068
- Eva1b: (TS23, RNA in situ) PMID:21267068
- Tes: (TS23, RNA in situ) PMID:21267068
- Spint2: (TS23, RNA in situ) PMID:21267068
- Cox10: (TS23, RNA in situ) PMID:21267068
- Ndst4: (TS21, RT-PCR) PMID:39217171
- Arid1a: (TS23, RNA in situ) PMID:21267068
- Dsp: (TS23, RNA in situ) PMID:21267068
- Ica1 (islet cell autoantigen 1): (TS23, RNA in situ) PMID:21267068
- Gcat: (TS23, RNA in situ) PMID:21267068
- Cd9: (TS23, RNA in situ) PMID:21267068
- Ak2: (TS23, RNA in situ) PMID:21267068
- Arl11: (TS23, RNA in situ) PMID:21267068
- Por: (TS23, RNA in situ) PMID:21267068
- Msrb3: (TS23, RNA in situ) PMID:21267068
- Lmod3: (TS23, RNA in situ) PMID:21267068
- Galnt2: (TS21, RT-PCR) PMID:31882545
- Stambpl1: (TS23, RNA in situ) PMID:21267068
- Pax9: (TS23, RNA in situ) PMID:21267068
- Mir20a: (TS23, RT-PCR) PMID:21660949; (TS21, RT-PCR) PMID:21660949
- Ppp2r1b (protein phosphatase 2, regulatory subunit A, beta): (TS23, RNA in situ) PMID:21267068
- Ptpn14 (protein tyrosine phosphatase, non-receptor type 14): (TS23, RNA in situ) PMID:21267068
- Ralgps2: (TS23, RNA in situ) PMID:21267068
- Ap1m2: (TS23, RNA in situ) PMID:21267068
- Myh11 (myosin, heavy polypeptide 11, smooth muscle): (TS23, RT-PCR) PMID:39217171; (TS21, RT-PCR) PMID:39217171
- Fbxl15: (TS23, RNA in situ) PMID:21267068
- Galnt7: (TS21, RT-PCR) PMID:31882545; (TS23, RNA in situ) PMID:21267068
- Lama2: (TS23, RT-PCR) PMID:17601529; (TS22, RT-PCR) PMID:17601529; 2 more
- Irf6: (TS23, RNA in situ) PMID:21267068
- Zfp184: (TS23, RNA in situ) PMID:21267068
- Galnt5: (TS21, RT-PCR) PMID:31882545
- Ngf: (TS23, RT-PCR) PMID:39217171
- Myb (Myb proto-oncogene, transcription factor): (TS23, RNA in situ) PMID:21267068
- Nfe2l2 (nuclear factor, erythroid derived 2, like 2): (TS23, RNA in situ) PMID:21267068
- Bdh1: (TS23, RNA in situ) PMID:21267068
- Zbtb7b: (TS23, RNA in situ) PMID:21267068
- Dhcr24: (TS23, RNA in situ) PMID:21267068
- Psen1: (TS23, RNA in situ) PMID:21267068
- Firre: (TS23, RNA in situ) PMID:21267068
- Wwtr1: (TS22, immunohistochemistry) PMID:35617216
- Col4a1: (TS21, RT-PCR) PMID:39217171; (TS21, RT-PCR) PMID:9382709; 1 more
- Tubg2: (TS23, RNA in situ) PMID:21267068
- Col4a2: (TS23, RT-PCR) PMID:39217171; (TS21, RT-PCR) PMID:39217171
- Apobec3: (TS23, RNA in situ) PMID:21267068
- Mrpl53 (mitochondrial ribosomal protein L53): (TS23, RNA in situ) PMID:21267068
- Lratd1: (TS23, RNA in situ) PMID:21267068
- Prkci: (TS21, western) PMID:12761849; (TS23, RNA in situ) PMID:21267068; 3 more
- Dyrk3: (TS23, RNA in situ) PMID:21267068
- Snrpa1: (TS23, RNA in situ) PMID:21267068
- Fermt1: (TS23, RNA in situ) PMID:21267068
- Hspa2: (TS23, RNA in situ) PMID:21267068
- Gk5: (TS23, RNA in situ) PMID:21267068
- Gpx2: (TS23, RNA in situ) PMID:21267068
- Isg20l2: (TS23, RNA in situ) PMID:21267068
- Hsp90aa1: (TS23, RNA in situ) PMID:21267068
- Gdpd1: (TS23, RNA in situ) PMID:21267068
- Cse1l (chromosome segregation 1 like): (TS23, RNA in situ) PMID:21267068
- Rbbp7: (TS23, RNA in situ) PMID:21267068
- Exo1: (TS23, RNA in situ) PMID:21267068
- Il17rd: (TS23, RNA in situ) PMID:11960706
- Orc5: (TS23, RNA in situ) PMID:21267068
- Mrpl13: (TS23, RNA in situ) PMID:21267068
- Gm16434: (TS23, RNA in situ) PMID:21267068
- Trrap: (TS23, RNA in situ) PMID:21267068
- Bccip: (TS23, RNA in situ) PMID:21267068
- Oma1: (TS23, RNA in situ) PMID:21267068
- Gpd2: (TS23, RNA in situ) PMID:21267068
- Ndufaf4: (TS23, RNA in situ) PMID:21267068
- Aatf: (TS23, RNA in situ) PMID:21267068
- Tom1l1: (TS23, RNA in situ) PMID:21267068
- Ube2e1: (TS23, RNA in situ) PMID:21267068
- Tmem33: (TS23, RNA in situ) PMID:21267068
- Wdhd1: (TS23, RNA in situ) PMID:21267068
- Hus1: (TS23, RNA in situ) PMID:21267068
- Adra2a (adrenergic receptor, alpha 2a): (TS22, RNA in situ) PMID:9415717; (TS23, RNA in situ) PMID:9415717
- Tiam1: (TS23, RNA in situ) PMID:21267068
- Ppat: (TS23, RNA in situ) PMID:21267068
- Ece1: (TS23, RNA in situ) PMID:21267068
- Ppip5k2: (TS23, RNA in situ) PMID:21267068
- Sco1 (SCO1 cytochrome c oxidase assembly protein): (TS23, RNA in situ) PMID:21267068
- Krt7: (TS22, immunohistochemistry) PMID:23789091; (TS23, RNA in situ) PMID:21267068
- Mboat7: (TS23, RNA in situ) PMID:21267068
- Lmo4: (TS23, RNA in situ) PMID:21267068
- Hmga1: (TS23, RNA in situ) PMID:21267068
- Txnrd1: (TS23, RNA in situ) PMID:21267068
- Ssr1: (TS23, RNA in situ) PMID:21267068
- Ttll12: (TS23, RNA in situ) PMID:21267068
- Pik3r1 (phosphoinositide-3-kinase regulatory subunit 1): (TS21, western) PMID:12761849; (TS22, western) PMID:12761849; 1 more
- Slc38a1: (TS23, RNA in situ) PMID:21267068
- Pank1: (TS23, RNA in situ) PMID:21267068
- Tmem14c (transmembrane protein 14C): (TS23, RNA in situ) PMID:21267068
- Irx1: (TS23, RNA in situ) PMID:21267068
- Sde2: (TS23, RNA in situ) PMID:21267068
- Tmem97: (TS23, RNA in situ) PMID:21267068
- Psmb3: (TS23, RNA in situ) PMID:21267068
- Cpm: (TS23, RNA in situ) PMID:21267068
- Dbr1: (TS23, RNA in situ) PMID:21267068
- Usp53: (TS23, RNA in situ) PMID:21267068
- Anxa1: (TS23, RNA in situ) PMID:21267068
- Farsb: (TS23, RNA in situ) PMID:21267068
- Fgf7: (TS23, RT-PCR) PMID:39217171
- Lpar3: (TS23, RNA in situ) PMID:21267068
- Chaf1b: (TS23, RNA in situ) PMID:21267068
- Spire2: (TS23, RNA in situ) PMID:21267068
- Elf1 (E74 like ETS transcription factor 1): (TS23, RNA in situ) PMID:21267068
- Adamts12: (TS23, RNA in situ) PMID:21267068
- Smurf1 (SMAD specific E3 ubiquitin protein ligase 1): (TS23, RNA in situ) PMID:21267068
- Smarcad1: (TS23, knock-in reporter) PMID:1489724; (TS23, RNA in situ) PMID:1489724
- Fam180a: (TS23, RNA in situ) PMID:21267068
- Bora: (TS23, RNA in situ) PMID:21267068
- Adk: (TS23, RNA in situ) PMID:21267068
- Sod1: (TS23, RNA in situ) PMID:17786570; (TS22, RNA in situ) PMID:17786570; 1 more
- Sorl1: (TS23, RNA in situ) PMID:21267068
- Nat10: (TS23, RNA in situ) PMID:21267068
- Mir19b-2: (TS23, RT-PCR) PMID:21660949; (TS21, RT-PCR) PMID:21660949
- Mir19a: (TS21, RT-PCR) PMID:21660949; (TS23, RT-PCR) PMID:21660949
- Trmt11 (tRNA methyltransferase 11): (TS23, RNA in situ) PMID:21267068
- Fat2 (FAT atypical cadherin 2): (TS23, RNA in situ) PMID:21267068
- Eeig1: (TS23, RNA in situ) PMID:21267068
- Nrg1: (TS22, western) PMID:15254894; (TS21, RT-PCR) PMID:39217171; 3 more
- Mrto4: (TS23, RNA in situ) PMID:21267068
- Wnt5b: (TS23, RNA in situ) PMID:21267068
- Tpd52: (TS23, RNA in situ) PMID:21267068
- Ssbp1: (TS23, RNA in situ) PMID:21267068
- Exosc1: (TS23, RNA in situ) PMID:21267068
- Diaph3: (TS23, RNA in situ) PMID:21267068
- Serpinb6a: (TS23, RNA in situ) PMID:21267068
- Tecr: (TS23, RNA in situ) PMID:21267068
- Ndufs3: (TS23, RNA in situ) PMID:21267068
- Pitx1: (TS23, RNA in situ) PMID:21267068
- Tagln: (TS23, RT-PCR) PMID:39217171
- Mfge8: (TS23, RNA in situ) PMID:21267068
- Echdc2: (TS23, RNA in situ) PMID:21267068
- Foxn2: (TS23, RNA in situ) PMID:21267068
- Alx4: (TS23, RNA in situ) PMID:21267068
- Wrnip1: (TS23, RNA in situ) PMID:21267068
- Rprd1a: (TS23, RNA in situ) PMID:21267068
- Phf11d: (TS23, RNA in situ) PMID:21267068
- Cpsf4: (TS23, RNA in situ) PMID:21267068
- Sel1l3: (TS23, RNA in situ) PMID:21267068
- Ppp1r13l: (TS23, RNA in situ) PMID:21267068
- Egfr: (TS22, RT-PCR) PMID:15254894; (TS23, RT-PCR) PMID:15254894; 1 more
- Naa20: (TS23, RNA in situ) PMID:21267068
- Kif1c: (TS23, RNA in situ) PMID:21267068
- Cadm1 (cell adhesion molecule 1): (TS23, RNA in situ) PMID:21267068
- Lrp6: (TS23, RNA in situ) PMID:21267068
- Ndst1: (TS21, RT-PCR) PMID:39217171
- Tmtc3: (TS23, RNA in situ) PMID:21267068
- Hbegf: (TS21, RT-PCR) PMID:11518516; (TS22, RT-PCR) PMID:11518516; 2 more
- Fxyd3: (TS23, RNA in situ) PMID:21267068
- Nid1: (TS21, RT-PCR) PMID:9043083; (TS22, western) PMID:9043083
- Galntl5: (TS21, RT-PCR) PMID:31882545
- Psme4: (TS23, RNA in situ) PMID:21267068
- Atxn2: (TS23, RNA in situ) PMID:21267068
- Polr2h: (TS23, RNA in situ) PMID:21267068
- Cdh2: (TS22, immunohistochemistry) PMID:12112462
- Ifnlr1: (TS23, RNA in situ) PMID:21267068
- Laptm4b (lysosomal-associated protein transmembrane 4B): (TS23, RNA in situ) PMID:21267068
- Bspry: (TS23, RNA in situ) PMID:21267068
- Ide: (TS23, RNA in situ) PMID:21267068
- Tinagl1: (TS23, RNA in situ) PMID:21267068
- Riox2 (ribosomal oxygenase 2): (TS23, RNA in situ) PMID:21267068
- Perp: (TS23, RNA in situ) PMID:21267068
- Peli1: (TS23, RNA in situ) PMID:21267068
- Pola2: (TS23, RNA in situ) PMID:21267068
- Nrip3 (nuclear receptor interacting protein 3): (TS23, RNA in situ) PMID:21267068
- Acaca: (TS23, RNA in situ) PMID:21267068
- Get3: (TS23, RNA in situ) PMID:21267068
- Gnai2: (TS23, RNA in situ) PMID:21267068
- Itga3: (TS23, RNA in situ) PMID:21267068
- Ptp4a1: (TS23, RNA in situ) PMID:21267068
- Ifi30: (TS23, RNA in situ) PMID:21267068
- Mir187: (TS23, RNA in situ) PMID:21267068
- Rab38: (TS23, RNA in situ) PMID:21267068
- Zfp599 (zinc finger protein 599): (TS23, RNA in situ) PMID:21267068
- Amer3: (TS23, RNA in situ) PMID:20503382
- Casp8ap2: (TS23, RNA in situ) PMID:21267068
- Shcbp1 (Shc SH2-domain binding protein 1): (TS23, RNA in situ) PMID:21267068
- Brd2: (TS23, RNA in situ) PMID:21267068
- Snx5: (TS23, RNA in situ) PMID:21267068
- Rwdd2b: (TS22, RNA in situ) PMID:10729227
- Cd2ap: (TS23, RNA in situ) PMID:21267068
- Nkx2-3: (TS22, RT-PCR) PMID:30089653
- Zfp24: (TS21, RNA in situ) PMID:18096443
- Crlf1: (TS23, RNA in situ) PMID:21267068
- Gtf2ird1: (TS23, RNA in situ) PMID:21267068
- Ska2: (TS23, RNA in situ) PMID:21267068
- Schip1: (TS23, RNA in situ) PMID:21267068
- Lrrc8d: (TS23, RNA in situ) PMID:21267068
- Cenpo: (TS23, RNA in situ) PMID:21267068
- Aplp2: (TS23, RNA in situ) PMID:21267068
- Pak6 (p21 (RAC1) activated kinase 6): (TS23, RNA in situ) PMID:21267068
- Dusp6: (TS23, RNA in situ) PMID:21267068; (TS22, RNA in situ) PMID:11960712; 1 more
- Tonsl: (TS23, RNA in situ) PMID:21267068
- Exosc6: (TS23, RNA in situ) PMID:21267068
- Ncapg: (TS23, RNA in situ) PMID:21267068
- Sned1: (TS23, RNA in situ) PMID:21267068
- Gtf2e2: (TS23, RNA in situ) PMID:21267068
- Tgfb3: (TS21, RT-PCR) PMID:39217171
- Tmem176b: (TS23, RNA in situ) PMID:21267068
- Pcca (propionyl-Coenzyme A carboxylase, alpha polypeptide): (TS23, RNA in situ) PMID:21267068
- Cdk5rap1: (TS23, RNA in situ) PMID:21267068
- Timm8b: (TS23, RNA in situ) PMID:21267068
- Hs6st3: (TS21, RT-PCR) PMID:39217171
- Ppil1: (TS23, RNA in situ) PMID:21267068
- Cyb561: (TS23, RNA in situ) PMID:21267068
- Zfp462: (TS23, RNA in situ) PMID:21267068
- Psme3ip1: (TS23, RNA in situ) PMID:21267068
- Bub1: (TS23, RNA in situ) PMID:21267068
- Dcun1d5: (TS23, RNA in situ) PMID:21267068
- Bcl11a: (TS23, RNA in situ) PMID:21267068
- Slc35g2: (TS23, RNA in situ) PMID:21267068
- Plac9: (TS23, RNA in situ) PMID:21267068
- Col4a5: (TS23, RNA in situ) PMID:21267068
- Cyp3a11: (TS23, RNA in situ) PMID:21267068
- Prmt1: (TS23, RNA in situ) PMID:21267068
- Kdm5a: (TS23, RNA in situ) PMID:21267068
- Mir18: (TS21, RT-PCR) PMID:21660949; (TS23, RT-PCR) PMID:21660949
- Tlr3: (TS23, RNA in situ) PMID:21267068
- Sdc4: (TS23, RNA in situ) PMID:21267068
- Adgrg1: (TS23, RNA in situ) PMID:21267068
- Npepps: (TS23, RNA in situ) PMID:21267068
- Syncrip: (TS23, RNA in situ) PMID:21267068
- Pgrmc2: (TS23, RNA in situ) PMID:21267068
- Wdr11: (TS23, RNA in situ) PMID:21267068
- Dicer1: (TS23, RNA in situ) PMID:21267068
- Tgif2: (TS23, RNA in situ) PMID:15749073; (TS23, RNA in situ) PMID:21267068
- Dcpp1: (TS23, RNA in situ) PMID:21267068
- Ints15: (TS23, RNA in situ) PMID:21267068
- Lama4: (TS21, RT-PCR) PMID:17601529; (TS23, RT-PCR) PMID:17601529; 1 more
- Gpc1: (TS23, RNA in situ) PMID:21267068
- Adi1: (TS23, RNA in situ) PMID:21267068
- Ubr5: (TS23, RNA in situ) PMID:21267068
- Col1a2: (TS21, RT-PCR) PMID:9382709; (TS22, RT-PCR) PMID:9382709
- Ctnnd1: (TS22, immunohistochemistry) PMID:23789091
- Gpc4: (TS23, RNA in situ) PMID:21267068
- Nbl1: (TS23, RNA in situ) PMID:21267068
- Prkcd: (TS21, western) PMID:12761849; (TS22, western) PMID:12761849; 1 more
- Fiz1: (TS23, RNA in situ) PMID:21267068
- Dynlt3: (TS23, RNA in situ) PMID:21267068
- Acta2: (TS21, RT-PCR) PMID:39217171; (TS23, RT-PCR) PMID:39217171; 1 more
- Mir205: (TS22, knock-in reporter) PMID:24116130
- Gpn1: (TS23, RNA in situ) PMID:21267068
- Ier5l: (TS23, RNA in situ) PMID:21267068
- Pitrm1: (TS23, RNA in situ) PMID:21267068
- Snrpb2: (TS23, RNA in situ) PMID:21267068
- Dact2 (dishevelled-binding antagonist of beta-catenin 2): (TS23, RNA in situ) PMID:21267068
- Adam23: (TS23, RNA in situ) PMID:21267068
- Mafg: (TS23, RNA in situ) PMID:21267068
- Faah: (TS23, RNA in situ) PMID:21267068
- Fgfrl1: (TS23, RNA in situ) PMID:21267068
- A130010J15Rik (RIKEN cDNA A130010J15 gene): (TS23, RNA in situ) PMID:21267068
- Zfp932: (TS22, RNA in situ) PMID:21177534
- Wnt3a: (TS22, western) PMID:27369076; (TS21, western) PMID:27369076; 1 more
- Nipsnap1: (TS23, RNA in situ) PMID:21267068
- Ss18l2: (TS23, RNA in situ) PMID:21267068
- Mdk: (TS22, immunohistochemistry) PMID:7867507
- Tfrc: (TS23, RNA in situ) PMID:21267068
- Kank1: (TS23, RNA in situ) PMID:21267068
- Pgpep1: (TS23, RNA in situ) PMID:21267068
- En1: (TS23, RNA in situ) PMID:21267068
- Coro2a: (TS23, RNA in situ) PMID:21267068
- Krt14: (TS22, immunohistochemistry) PMID:30305288; (TS23, RNA in situ) PMID:21267068
- Micall2: (TS23, RNA in situ) PMID:21267068
- Gbp6: (TS23, RNA in situ) PMID:21267068
- Muc1: (TS22, immunohistochemistry) PMID:37296120
- Mrpl23: (TS22, RNA in situ) PMID:9344651; (TS21, RNA in situ) PMID:9344651
- Gtf2h5: (TS23, RNA in situ) PMID:21267068
- Notch1: (TS23, RNA in situ) PMID:21267068
- Zfp830: (TS23, RNA in situ) PMID:21267068
- Vill: (TS23, RNA in situ) PMID:21267068
- Sostdc1: (TS23, RNA in situ) PMID:21267068
- Tmx2 (thioredoxin-related transmembrane protein 2): (TS23, RNA in situ) PMID:21267068
- Mir17: (TS21, RT-PCR) PMID:21660949; (TS23, RT-PCR) PMID:21660949
- Col9a1: (TS23, RNA in situ) PMID:21267068
- Phf6: (TS23, RNA in situ) PMID:21267068
